Organism: Homo sapiens
Source: MSigDB 2026.2.Hs, GO biological process

Members (13):
- TBC1D20 (TBC1 domain family member 20)
- SEC24D (SEC24 homolog D, COPII component)
- SEC13 (SEC13 homolog, nuclear pore and COPII component)
- PGAP1 (post-GPI attachment to proteins inositol deacylase 1)
- SAR1B (secretion associated Ras related GTPase 1B)
- STX18 (syntaxin 18)
- SEC31B (SEC31 homolog B, COPII component)
- SAR1A (secretion associated Ras related GTPase 1A)
- SEC24C (SEC24 homolog C, COPII component)
- SEC31A (SEC31 homolog A, COPII component)
- SEC24B (SEC24 homolog B, COPII component)
- SORL1 (sortilin related receptor 1)
- SEC24A (SEC24 homolog A, COPII component)

Gene list: GOBP_POSITIVE_REGULATION_OF_ER_TO_GOLGI_VESICLE_MEDIATED_TRANSPORT
positive regulation of ER to Golgi vesicle-mediated transport
Exact source: GO:1902953
